Organism: Mus musculus
Source: TFLink, small-scale evidence

Targets (2):
- Mesp2 (mesoderm posterior 2): inferred by curator [TRRUST]; PMID 23465881, 29087512
- Lfng (LFNG O-fucosylpeptide 3-beta-N-acetylglucosaminyltransferase): inferred by curator [TRRUST]; PMID 16342160, 29087512

Transcription factor: Hes7 (hes family bHLH transcription factor 7)
